microRNA set: heme oxygenase (decyclizing) activity (GO:0004392)
Species: Homo sapiens
Database: miEAA, GO Annotations indirect mature

microRNAs (48):
- hsa-miR-122-5p
- hsa-miR-6792-3p
- hsa-miR-660-3p
- hsa-miR-3667-3p
- hsa-miR-128-3p
- hsa-miR-762
- hsa-miR-124-3p
- hsa-miR-1-3p
- hsa-miR-6875-5p
- hsa-miR-7976
- hsa-miR-4691-5p
- hsa-miR-525-5p
- hsa-miR-1291
- hsa-miR-4443
- hsa-miR-3180-5p
- hsa-miR-6856-5p
- hsa-miR-4498
- hsa-miR-6749-3p
- hsa-miR-4492
- hsa-miR-3681-3p
- hsa-miR-335-5p
- hsa-miR-3135b
- hsa-miR-5001-5p
- hsa-miR-5008-5p
- hsa-miR-186-5p
- hsa-miR-6873-5p
- hsa-miR-5590-5p
- hsa-miR-218-5p
- hsa-miR-7845-5p
- hsa-miR-16-5p
- hsa-miR-6775-3p
- hsa-miR-4721
- hsa-miR-24-3p
- hsa-miR-3126-5p
- hsa-miR-196a-5p
- hsa-miR-3612
- hsa-miR-148b-3p
- hsa-miR-26b-5p
- hsa-miR-3652
- hsa-miR-6734-3p
- hsa-miR-4430
- hsa-miR-6758-5p
- hsa-miR-4446-3p
- hsa-miR-520a-5p
- hsa-miR-216a-3p
- hsa-miR-4448
- hsa-miR-650
- hsa-miR-5193
